Transcription factor: ZNF598 (zinc finger protein 598, E3 ubiquitin ligase)
Species: Homo sapiens
Database: ChEA3, Enrichr query co-occurrence library
Content: the 300 genes that most often appear with the factor in gene lists submitted for enrichment analysis

Co-occurring genes (298):
NCOA3, FASN, MRPS12, BHLHE40, DDR2, PLEC, HOOK2, MRPS7, GNPDA1, GDF15, CAPN15, PXDN, RNF126, MKNK2, SQSTM1, POLRMT, CLUH, ATAD3A, NCOR2, INF2, SLC7A5, TRIM28, PKN1, EEF2, MRPL41,
ITM2C, POLR1G, KHSRP, MYC, HSPB1, JUN, DNPEP, NCLN, PIEZO1, ATXN2L, CLCN7, EGR1, DDIT4, TBL3, PRKCSH, AGRN, NOP2, JUNB, PDPK1, AURKB, LONP1, RPS2, FANCA, TELO2, LRIG1,
CIC, NOL6, PIM3, SLC3A2, ABCB1, TRAF3, PRRC2A, FBRSL1, EHD1, SRCAP, SCRIB, ARHGDIA, MYBBP1A, JUND, LMNA, RNASEH1P1, MRPL13, HSPA8, HMGA1, EPRS1, SRRM2, SSBP4, ZNF787, FLNA, DDOST,
HHAT, ADRM1, EFHD2, E4F1, WDR74, INTS1, PRNP, RPL28, BOP1, PIGQ, TMEM259, SRMS, FSCN1, IER2, REXO1, ACTB, EIF4G1, ZYX, RAVER1, HSP90AB1, RHOT2, CDKN1A, TRABD, AXIN1, PDLIM7,
TRMT61A, PUF60, RPUSD1, RRP12, POLR1B, ALDOA, ATP5F1D, CDT1, NDUFS7, VARS1, RBCK1, RPS9, RUVBL2, SBNO2, PPRC1, MAPK8IP3, CHTF18, TUBB2A, RPS15, AHNAK, PUS1, RPLP0, MIDN, PKD1, DUS3L,
CEBPB, ACOD1, PRMT1, TRMT1, BCAR1, SMARCA4, DVL1, KMT2B, MED16, YDJC, NOP56, U2AF2, SLC25A22, PKM, PTBP1, MELTF, EPN1, DDX21, CSTB, ENO1, EIF3B, MCM7, MYH9, RECQL4, MRPL4,
H2AX, DYNC1H1, MBD3, SLC75A1, NOP53, TRIB3, TOMM40, LTBP4, CSNK1G2, NUBP2, TUBB4B, ACTG1, KLF16, SLC1A5, LARP1, PPP1R15A, SBF1, GAPDH, STUB1, BRD2, SF3A2, NDRG1, ATAD3B, EPHA2, LDHA,
GTPBP4, OGFR, GAK, ILF3, RPL8, TNK2, MLF2, PKMYT1, UBR4, P4HB, RNPS1, DUSP5, CTDSP2, DPP7, ARHGEF2, RPS5, SH3GL1, RPL18A, DOT1L, RRM2, AGO2, CHERP, HCFC1, BSG, SREBF1,
HGS, WDR90, ID1, FOS, PPIF, IPO4, TUBA1B, DUSP12, CCL13, STIP1, NUCLEOLIN, NIBAN2, TCF7L1, RAN, LDLR, NOC2L, EDC4, LRFN4, HOOK1, QTRT1, BRAT1, SEC16A, MAP7D1, DDX54, RPLP2,
CCND1, CKB, ECI1, RPS6KA4, CCDC86, MEF2D, FBXW5, ASPSCR1, PLXNB2, NOC4L, COLEC11, CCDC124, SRRT, POLD1, PITRM1, USP36, RANGAP1, TTLL12, HNRNPU, EIF4EBP1, SGK1, RHOB, CELSR1, DDX39A, S100A9,
NEURL1, ITPR3, MAP1S, GRN, MCRIP2, FAAP100, MAP2K3, PHLDA2, ANKRD11, CEP131, LGALS1, CHPF, GPATCH4, ADAM15, CTSD, GATAD2A, GAA, HNRNPAB, SPPL2B, SLC20A1, PYGB, DHX37, NOP16, ZDHHC8, HSP90B2P,
KDM4B, RPS21, VSIG2, UBC, PHRF1, APRT, UHRF1, CTBP1, IRF2BP2, SLC38A2, CFL1, FTH1, RRS1, GNB2, ATP13A1, ULK1, CBX4, RPL18, GPX4, POLR2A, PYCR1, CDC42EP1, TCOF1
